Gene set: WDR74
Species: Homo sapiens
Database: Harmonizome dataset Pathway Commons Protein-Protein Interactions
Description: WD repeat domain 74.  (NCBI Entrez Gene Database, 54663)
Link: http://www.ncbi.nlm.nih.gov/gene/54663
Set type: interacting protein
Association: protein-protein associations from low-throughput or high-throughput protein-protein interaction data
Measurement: association by data aggregation

Genes (135):
ACIN1, ADNP, AGPS, AIFM1, AKAP8, AKAP8L, ATAD2, ATG2B, ATP2A3, BAG2, BAZ1B, BCLAF1, BDH1, BUD23, CAD, CALU, CCT3, CCT4, CEBPZ, CLPB, CPT1A, DDX20, DDX27, DDX39B, DICER1,
DKC1, DNAJA1, DNAJA2, DNAJA3, DNAJB11, DNAJB2, DNAJB6, DNTTIP2, EBNA1BP2, ERLIN2, ETV5, GCFC2, GCN1, GEMIN2, GEMIN4, H1-10, H3C2, HDAC11, HEATR1, HHIP, HJURP, HSD17B12, HUWE1, IGF2BP3, IK,
IKZF1, KDM1A, MAIP1, MCCC2, MDN1, MLF2, MSH6, MYCBP2, NDUFA10, NOP2, NOP56, NSUN2, NUDT3, NUP133, NUP153, NUP85, NUP93, NUP98, OBI1, PAXBP1, PDCD11, PES1, PHIP, PML, PNN,
POLR2A, POLR2B, PPAN, PPIP5K2, PPP6R1, PPP6R3, PRKDC, PRPF6, PUS7, RB1, RBM12B-AS1, RBM14, RBM22, RBM28, RBM34, RCN1, RCN2, RCOR2, RGS2, RIF1, RRP12, RUNX1, SEC16A, SF3A1, SF3B2,
SLC25A42, SMC1A, SMC3, SMC4, SMN2, SNW1, SON, SRRM2, STAG1, SUGT1, SYNE2, TFIP11, THRAP3, TTC27, TTF2, UBC, UBD, UBE3C, UBR5, USP7, UTP14A, UTP18, UTP4, UTP6, VAT1,
WDR33, WDR36, WRNIP1, XAB2, YBX2, YBX3, YLPM1, ZFR, ZMYM2, ZNF326
